# protein tyrosine phosphatase activity

Organism: Homo sapiens
Source: Harmonizome dataset GO Molecular Function Annotations 2025
Set type: molecular function
Association: gene-molecular function associations from curated gene annotations
Measurement: association by literature curation

Catalysis of the reaction: protein tyrosine phosphate + H2O = protein tyrosine + phosphate. (Gene Ontology, GO_0004725)

Genes (83):
- ACP4 (acid phosphatase 4)
- CDC14A (cell division cycle 14A)
- CDC14C (cell division cycle 14C)
- CDC25A (cell division cycle 25A)
- CDC25B (cell division cycle 25B)
- CDC25C (cell division cycle 25C)
- CDKN3 (cyclin dependent kinase inhibitor 3)
- DUSP10 (dual specificity phosphatase 10)
- DUSP11 (dual specificity phosphatase 11)
- DUSP12 (dual specificity phosphatase 12)
- DUSP15 (dual specificity phosphatase 15)
- DUSP16 (dual specificity phosphatase 16)
- DUSP18 (dual specificity phosphatase 18)
- DUSP2 (dual specificity phosphatase 2)
- DUSP21 (dual specificity phosphatase 21)
- DUSP22 (dual specificity phosphatase 22)
- DUSP3 (dual specificity phosphatase 3)
- DUSP4 (dual specificity phosphatase 4)
- DUSP5 (dual specificity phosphatase 5)
- DUSP6 (dual specificity phosphatase 6)
- DUSP7 (dual specificity phosphatase 7)
- DUSP8 (dual specificity phosphatase 8)
- DUSP9 (dual specificity phosphatase 9)
- EYA1 (EYA transcriptional coactivator and phosphatase 1)
- EYA2 (EYA transcriptional coactivator and phosphatase 2)
- EYA3 (EYA transcriptional coactivator and phosphatase 3)
- EYA4 (EYA transcriptional coactivator and phosphatase 4)
- HACD2 (3-hydroxyacyl-CoA dehydratase 2)
- MTMR3 (myotubularin related protein 3)
- MTMR6 (myotubularin related protein 6)
- MTMR7 (myotubularin related protein 7)
- NDUFAB1 (NADH:ubiquinone oxidoreductase subunit AB1)
- NHLRC1 (NHL repeat containing E3 ubiquitin protein ligase 1)
- PALD1 (phosphatase domain containing paladin 1)
- PGP (phosphoglycolate phosphatase)
- PPP2CA (protein phosphatase 2 catalytic subunit alpha)
- PTEN (phosphatase and tensin homolog)
- PTK2 (protein tyrosine kinase 2)
- PTP4A1 (protein tyrosine phosphatase 4A1)
- PTP4A2 (protein tyrosine phosphatase 4A2)
- PTP4A3 (protein tyrosine phosphatase 4A3)
- PTPDC1 (protein tyrosine phosphatase domain containing 1)
- PTPMT1 (protein tyrosine phosphatase mitochondrial 1)
- PTPN1 (protein tyrosine phosphatase non-receptor type 1)
- PTPN11 (protein tyrosine phosphatase non-receptor type 11)
- PTPN12 (protein tyrosine phosphatase non-receptor type 12)
- PTPN13 (protein tyrosine phosphatase non-receptor type 13)
- PTPN14 (protein tyrosine phosphatase non-receptor type 14)
- PTPN18 (protein tyrosine phosphatase non-receptor type 18)
- PTPN2 (protein tyrosine phosphatase non-receptor type 2)
- PTPN20 (protein tyrosine phosphatase non-receptor type 20)
- PTPN21 (protein tyrosine phosphatase non-receptor type 21)
- PTPN22 (protein tyrosine phosphatase non-receptor type 22)
- PTPN23 (protein tyrosine phosphatase non-receptor type 23)
- PTPN3 (protein tyrosine phosphatase non-receptor type 3)
- PTPN4 (protein tyrosine phosphatase non-receptor type 4)
- PTPN5 (protein tyrosine phosphatase non-receptor type 5)
- PTPN6 (protein tyrosine phosphatase non-receptor type 6)
- PTPN7 (protein tyrosine phosphatase non-receptor type 7)
- PTPN9 (protein tyrosine phosphatase non-receptor type 9)
- PTPRA (protein tyrosine phosphatase receptor type A)
- PTPRB (protein tyrosine phosphatase receptor type B)
- PTPRC (protein tyrosine phosphatase receptor type C)
- PTPRD (protein tyrosine phosphatase receptor type D)
- PTPRE (protein tyrosine phosphatase receptor type E)
- PTPRF (protein tyrosine phosphatase receptor type F)
- PTPRG (protein tyrosine phosphatase receptor type G)
- PTPRH (protein tyrosine phosphatase receptor type H)
- PTPRJ (protein tyrosine phosphatase receptor type J)
- PTPRK (protein tyrosine phosphatase receptor type K)
- PTPRM (protein tyrosine phosphatase receptor type M)
- PTPRN (protein tyrosine phosphatase receptor type N)
- PTPRN2 (protein tyrosine phosphatase receptor type N2)
- PTPRR (protein tyrosine phosphatase receptor type R)
- PTPRS (protein tyrosine phosphatase receptor type S)
- PTPRT (protein tyrosine phosphatase receptor type T)
- PTPRU (protein tyrosine phosphatase receptor type U)
- PTPRZ1 (protein tyrosine phosphatase receptor type Z1)
- TIMM50 (translocase of inner mitochondrial membrane 50)
- TNS2 (tensin 2)
- TPTE (transmembrane phosphatase with tensin homology)
- UBASH3B (ubiquitin associated and SH3 domain containing B)
- ZNF367 (zinc finger protein 367)

Link: http://amigo.geneontology.org/amigo/term/GO:0004725
